# H3K27ac_CD14-positive monocyte_hg19_1 (part 2 of 4)

Organism: Homo sapiens
Source: Harmonizome dataset ENCODE Histone Modification Site Profiles
Set type: histone modification site profile
Association: gene-histone modification site profile associations by modification of histone near gene in cell line
Measurement: histone DNA-binding by ChIP-seq

Genes, continued:
EXOSC10, EXOSC2, EXOSC3, EXOSC4, EXOSC5, EXOSC6, EXOSC8, EXOSC9, EXPH5, EXT1, EXT2, EXTL2, EXTL3, EZH1, EZH2, EZR, F11R, F13A1, F2RL1, F3, F5, FAABTP, FAAH, FAAP100, FAAP24,
FABP5, FABP5P3, FABP6, FADD, FADS1, FADS2, FADS3, FAF1, FAF2, FAH, FAHD1, FAHD2A, FAIM, FAM110A, FAM114A1, FAM114A2, FAM117A, FAM117B, FAM124B, FAM133B, FAM135A, FAM13A, FAM13B, FAM149B1, FAM151B,
FAM156A, FAM157A, FAM157B, FAM161A, FAM161B, FAM162A, FAM167A, FAM168A, FAM168B, FAM174A, FAM177A1, FAM184A, FAM185A, FAM193B, FAM199X, FAM204A, FAM20C, FAM215A, FAM216A, FAM219A, FAM220A, FAM221A, FAM221B, FAM222B, FAM225A,
FAM225B, FAM227B, FAM229B, FAM234A, FAM234B, FAM241A, FAM24B, FAM24B-CUZD1, FAM3A, FAM3C, FAM3D, FAM43A, FAM50A, FAM50B, FAM53C, FAM76A, FAM86C1P, FAM86C2P, FAM86DP, FAM86EP, FAM86FP, FAM86HP, FAM8A1, FAM90A1, FAN1,
FANCA, FANCC, FANCD2, FANCF, FANCG, FANCI, FANCL, FANK1, FAR2, FARP2, FARS2, FARSB, FAS, FAS-AS1, FASN, FASTKD1, FASTKD2, FASTKD3, FASTKD5, FAU, FAXDC2, FBF1, FBL, FBN2, FBP1,
FBRS, FBRSL1, FBXL12, FBXL13, FBXL14, FBXL15, FBXL17, FBXL18, FBXL19, FBXL19-AS1, FBXL20, FBXL4, FBXL6, FBXL8, FBXL9P, FBXO10, FBXO11, FBXO15, FBXO21, FBXO22, FBXO25, FBXO3, FBXO31, FBXO33, FBXO34,
FBXO36, FBXO38, FBXO4, FBXO42, FBXO43, FBXO45, FBXO46, FBXO47, FBXO48, FBXO5, FBXO6, FBXW11, FBXW4, FBXW4P1, FBXW5, FBXW7, FBXW8, FBXW9, FCAR, FCER1A, FCER1G, FCF1, FCGR1A, FCGR1BP, FCGR2A,
FCGR3A, FCHO1, FCHO2, FCMR, FCRLB, FCSK, FDPS, FDX1, FDX2, FDXACB1, FDXR, FECH, FEM1A, FER, FER1L6-AS1, FERMT3, FERRY3, FES, FEZ2, FFAR3, FFAR4, FGD6, FGFBP3, FGFR1OP2, FGFRL1,
FGGY, FH, FHAD1, FHIP2A, FHIT, FHL3, FICD, FIG4, FILIP1L, FIP1L1, FIRRM, FIS1, FITM2, FIZ1, FKBP11, FKBP14, FKBP15, FKBP2, FKBP5, FKBP7, FKBP8, FKBP9, FKBPL, FKRP, FKTN,
FLCN, FLII, FLJ13224, FLJ21408, FLJ30679, FLJ33534, FLJ42351, FLJ42627, FLJ45079, FLNB, FLOT2, FLT1, FLT3, FLT3LG, FLVCR1, FLVCR1-DT, FLVCR2, FLYWCH1, FLYWCH2, FMC1, FMN1, FMNL3, FMO4, FMO5, FMR1,
FMR1-AS1, FN3KRP, FNBP1L, FNBP4, FNDC3A, FNDC8, FNIP2, FOLR2, FOLR3, FOSB, FOSL1, FOXA3, FOXD2, FOXH1, FOXJ2, FOXJ3, FOXK1, FOXK2, FOXM1, FOXN3, FOXO4, FOXRED1, FOXRED2, FPGS, FPGT,
FPGT-TNNI3K, FRA10AC1, FRG1, FRG1BP, FRMD3, FRMD6-AS1, FRMD8, FRRS1, FRS2, FRS3, FRYL, FSAF1, FSBP, FSCN3, FSD1L, FSIP1, FTCDNL1, FTH1, FTL, FTO, FTSJ1, FTSJ3, FTX, FUBP1, FUBP3,
FUCA1, FUCA2, FUNDC1, FUOM, FURIN, FUT2BP, FUT7, FUT8, FUZ, FXN, FXR2, FXYD2, FXYD5, FYN, FYRD1, FYTTD1, FZD1, FZD2, FZD3, FZD5, FZR1, G0S2, G2E3, G3BP1, G3BP2,
G6PC3, GAA, GAB1, GAB3, GABARAP, GABARAPL1, GABPA, GABPB1, GABPB1-IT1, GABPB2, GADD45B, GADD45G, GAK, GALC, GALE, GALK1, GALK2, GALM, GALNS, GALNT1, GALNT10, GALNT11, GALNT2, GALNT3, GALNT4,
GALNT6, GALR2, GALT, GAN, GANAB, GAPDH, GAPT, GAPVD1, GAR1, GARIN5A, GARRE1, GARS1, GART, GAS2L3, GAS7, GATAD1, GATAD2B, GATB, GATC, GATD1, GBA1, GBA1LP, GBA2, GBE1, GBF1,
GBP1, GBP1P1, GBP2, GBP4, GBP5, GCC1, GCC2, GCDH, GCFC2, GCH1, GCHFR, GCLC, GCLM, GCN1, GCNT2, GCSAM, GCSH, GDAP1, GDE1, GDF9, GDI1, GDPD1, GDPD5, GDPGP1, GEM,
GEMIN2, GEMIN4, GEMIN5, GEMIN6, GEMIN7, GEMIN8, GEMIN8P4, GEN1, GET1, GET3, GET4, GFER, GFM1, GFM2, GFOD1, GFPT1, GFUS, GGA1, GGCT, GGCX, GGH, GGN, GGPS1, GGTA1P, GHDC,
GID4, GID8, GIGYF1, GIGYF2, GIMAP5, GIMAP7, GIN1, GINM1, GINS1, GINS3, GINS4, GIT1, GIT2, GK5, GLA, GLB1, GLCCI1, GLCE, GLE1, GLG1, GLI1, GLI4, GLIPR1, GLIPR1L2, GLMN,
GLMP, GLO1, GLOD4, GLRX, GLRX2, GLRX3, GLRX5, GLS, GLT8D1, GLTP, GLTPD2, GLUD1, GLUL, GLYCTK, GLYR1, GMCL1, GMDS, GMEB1, GMEB2, GMIP, GMNN, GMPPA, GMPPB, GMPR, GMPR2,
GMPS, GNA12, GNA14, GNA15, GNAI3, GNAT1, GNB1, GNB1L, GNB4, GNG10, GNG3, GNG7, GNG8, GNL2, GNL3L, GNPAT, GNPDA1, GNPDA2, GNPNAT1, GNPTG, GNRHR2, GOLGA1, GOLGA2, GOLGA3, GOLGA4,
GOLGA5, GOLGA7, GOLGB1, GOLIM4, GOLM2, GOLPH3L, GOLT1B, GON4L, GON7, GOPC, GORAB, GORASP2, GOSR1, GOSR2, GOT1, GOT2, GPA33, GPAA1, GPALPP1, GPAM, GPAT3, GPAT4, GPATCH1, GPATCH2, GPATCH3,
GPATCH4, GPATCH8, GPBP1L1, GPC4, GPD1L, GPD2, GPER1, GPHN, GPHRA, GPHRB, GPI, GPKOW, GPN1, GPN2, GPN3, GPNMB, GPR107, GPR108, GPR132, GPR137, GPR137B, GPR137C, GPR155, GPR157, GPR160,
GPR162, GPR176, GPR180, GPR19, GPR22, GPR31, GPR33, GPR34, GPR55, GPR62, GPR63, GPR68, GPR82, GPS1, GPS2, GPT2, GPX1, GRAMD1A, GRAMD4, GRAP2, GRHPR, GRINA, GRK4, GRK5, GRN,
GRPEL1, GRPEL2, GRSF1, GRWD1, GSDMD, GSDME, GSK3A, GSK3B, GSPT1, GSPT2, GSS, GSTA4, GSTCD, GSTM3, GSTM4, GSTO2, GSTT1, GSTZ1, GTF2A2, GTF2B, GTF2E1, GTF2F1, GTF2F2, GTF2H1, GTF2H2C,
GTF2H2C_2, GTF2H3, GTF2H5, GTF2I, GTF2IRD2, GTF2IRD2B, GTF3C1, GTF3C2, GTF3C3, GTF3C4, GTF3C6, GTPBP1, GTPBP10, GTPBP3, GTPBP4, GTPBP8, GTSE1, GTSE1-DT, GUCY1A1, GUCY1B2, GUF1, GUSB, GUSBP1, GUSBP11, GUSBP4,
GVINP1, GXYLT1, GYG1, GYS1, H1-0, H1-1, H1-2, H1-4, H1-5, H2AC11, H2AC12, H2AC13, H2AC14, H2AC15, H2AC16, H2AC17, H2AC18, H2AC19, H2AC20, H2AC21, H2AC25, H2AC4, H2AC6, H2AC7, H2AC8,
H2AJ, H2BC10, H2BC11, H2BC12, H2BC13, H2BC14, H2BC15, H2BC17, H2BC18, H2BC20P, H2BC21, H2BC26, H2BC3, H2BC4, H2BC5, H2BC6, H2BC8, H2BC9, H3-3A, H3C1, H3C10, H3C11, H3C12, H3C13, H3C2,
H3C3, H3C4, H3C6, H3C7, H3C8, H3P6, H4C1, H4C11, H4C12, H4C13, H4C16, H4C2, H4C3, H4C4, H4C5, H4C6, H4C8, H4C9, H6PD, HAAO, HACD2, HACD3, HACD4, HACE1, HACL1,
HACL2, HADHA, HADHB, HAGH, HAL, HAMP, HARBI1, HASPIN, HAT1, HAUS1, HAUS3, HAUS4, HAUS5, HAUS6, HAUS7, HAUS8, HAVCR2, HBP1, HBS1L, HCAR2, HCAR3, HCFC1, HCFC1R1, HCFC2, HCG11,
HCG25, HCG4, HCRT, HDAC1, HDAC11, HDAC2, HDAC4, HDAC5, HDAC8, HDDC2, HDGFL2, HDHD2, HDHD3, HDHD5-AS1, HDIP1, HDX, HEATR1, HEATR5A, HEATR5B, HEATR6, HEBP1, HECA, HECTD1, HECTD2, HECTD3,
HECTD4, HEG1, HELB, HELLS, HELZ, HELZ2, HEMK1, HEMK2, HENMT1, HERC1, HERC3, HERC4, HERC5, HERC6, HERPUD2, HES1, HES4, HEXD, HEXIM1, HEXIM2, HFE, HGS, HHAT, HIBADH, HIBCH,
HIF1A, HIF1A-AS2, HIF1AN, HIGD1A, HIGD2B, HIKESHI, HILPDA, HINT1, HINT2, HIP1, HIRIP3, HIVEP1, HIVEP2, HK3, HLA-DPB2, HLA-DQA1, HLA-DRB5, HLA-DRB6, HLA-E, HLA-H, HLA-L, HLCS, HLTF, HLX, HMBOX1,
HMCES, HMG20A, HMG20B, HMGA1, HMGB1, HMGB3, HMGCL, HMGN2, HMGN3, HMGN4, HMGXB3, HMGXB4, HMOX1, HMOX2, HNMT, HNRNPA0, HNRNPA1L2, HNRNPDL, HNRNPH2, HNRNPH3, HNRNPK, HNRNPL, HNRNPLL, HNRNPM, HNRNPR,
HNRNPUL2, HNRNPUL2-BSCL2, HOMER1, HOMER3, HOMEZ, HOOK3, HOPX, HOTAIRM1, HOXA1, HOXA4, HOXA5, HOXA9, HOXB2, HPCAL1, HPD, HPGD, HPGDS, HPRT1, HPS1, HPS5, HRH4, HROB, HS3ST3B1, HSBP1, HSBP1L1,
HSCB, HSD11B1L, HSD17B10, HSD17B12, HSD17B4, HSD17B7, HSD17B7P2, HSDL1, HSDL2, HSF1, HSF2, HSFY1P1, HSH2D, HSP90AA1, HSP90AB1, HSP90AB4P, HSPA13, HSPA14, HSPA1L, HSPA4, HSPA4L, HSPA6, HSPA9, HSPB1, HSPB6,
HSPBAP1, HSPBP1, HSPD1, HSPE1, HSPE1-MOB4, HTATIP2, HTR3D, HTR7, HTR7P1, HTRA2, HTRA4, HUS1, HYCC1, HYCC2, HYOU1, IAH1, IARS1, IARS2, IBTK, ICA1, ICAM1, ICAM2, ICAM3, ICAM4, ICE1,
ICE2, ID1, ID2, ID3, IDE, IDH3A, IDH3B, IDH3G, IDI1, IDNK, IDO1, IDUA, IER3, IER3IP1, IER5, IFFO2, IFI27L1, IFI27L2, IFI30, IFI35, IFI44L, IFI6, IFIT1, IFIT2, IFIT3,
IFIT5, IFITM1, IFITM2, IFITM3, IFNAR1, IFNB1, IFNE, IFNGR1, IFRD1, IFT122, IFT140, IFT172, IFT20, IFT22, IFT25, IFT27, IFT38, IFT43, IFT46, IFT52, IFT56, IFT57, IFT70A, IFT70B, IFT74,
IFT81, IFT88, IFTAP, IGBP1, IGF1R, IGF2BP2, IGF2BP2-AS1, IGF2R, IGFBP4, IGFBP7, IGFLR1, IGHMBP2, IGSF8, IKBKB, IKBKG, IKZF4, IKZF5, IL10, IL12A, IL13RA1, IL15, IL15RA, IL17RC, IL18RAP, IL19,
IL1A, IL1R1, IL1R2, IL1RAP, IL1RN, IL21R, IL23A, IL27, IL27RA, IL2RG, IL31RA, IL3RA, IL40, IL4I1, IL6, IL7, IL7R, ILF2, ILF3, ILKAP, ILRUN, IMMP1L, IMMP2L, IMMT, IMP3,
IMP4, IMPA1, IMPACT, INAFM1, INCA1, INE2, INF2, ING1, ING2, ING3, ING4, ING5, INGX, INIP, INKA1, INO80, INO80C, INO80D, INO80E, INPP1, INPP5A, INPP5B, INPP5E, INPP5F, INPP5K,
INPPL1, INSIG1, INSIG2, INSR, INTS1, INTS10, INTS11, INTS12, INTS13, INTS14, INTS15, INTS2, INTS3, INTS4, INTS5, INTS6, INTS6L, INTS7, INTS8, INTS9, INTU, INVS, IP6K1, IP6K2, IPMK,
IPO11, IPO13, IPO4, IPO7, IPO8, IPPK, IQCB1, IQCC, IQCE, IQCH, IQCN, IQSEC2, IQUB, IRAG1-AS1, IRAK1BP1, IRAK2, IREB2, IRF2BP1, IRF2BPL, IRF3, IRF4, IRF6, IRGQ, IRX5, ISCA1,
ISCA2, ISCU, ISG15, ISG20, ISG20L2, ISL2, ISOC1, ISOC2, IST1, ISY1, ISY1-RAB43, ITCH, ITFG2, ITGA1, ITGA10, ITGAE, ITGAL, ITGAM, ITGAV, ITGB1, ITGB1BP1, ITGB1BP2, ITGB3BP, ITGB7, ITGB8,
ITIH1, ITLN1, ITPA, ITPKB, ITPKC, ITPR1, ITPR2, ITPR3, ITSN1, ITSN2, IVD, IWS1, JADE2, JAG1, JAGN1, JAK1, JAK3, JAKMIP2, JAML, JAZF1, JAZF1-AS1, JDP2, JHY, JKAMP, JMJD1C,
JMJD4, JMJD6, JMJD7, JMJD7-PLA2G4B, JMJD8, JMY, JOSD1, JOSD2, JPT1, JPT2, JPX, JRK, JRKL, JTB, JUN, JUND, JUP, KANSL1L, KANSL3, KAT5, KAT6A, KAT6B, KAT7, KAT8, KATNA1,
KATNAL1, KATNAL2, KATNB1, KATNBL1, KATNIP, KAZALD1, KBTBD2, KBTBD3, KBTBD6, KBTBD7, KCMF1, KCNAB2, KCNC3, KCNC4, KCNE2, KCNE3, KCNIP1, KCNJ15, KCNJ18, KCNJ2, KCNJ5-AS1, KCNK13, KCNK6, KCNK7, KCNMB1,
KCNN4, KCNQ1, KCNQ1OT1, KCTD10, KCTD11, KCTD13, KCTD15, KCTD16, KCTD17, KCTD18, KCTD2, KCTD20, KCTD3, KCTD5, KCTD6, KCTD7, KDELR1, KDM1A, KDM1B, KDM2A, KDM2B, KDM3B, KDM4A, KDM4B, KDM4C,
KDM4D, KDM5A, KDM5B, KDM5C, KDM6A, KDM6B, KDM8, KDSR, KEAP1, KGD4, KHDC1, KHDC4, KHDRBS1, KHDRBS2, KHDRBS3, KHK, KHNYN, KHSRP, KIAA0232, KIAA0319L, KIAA0408, KIAA0513, KIAA0586, KIAA0753, KIAA0825,
KIAA1143, KIAA1958, KIAA2013, KICS2, KIDINS220, KIF11, KIF13B, KIF14, KIF15, KIF16B, KIF18A, KIF18B, KIF1B, KIF1C, KIF20B, KIF21B, KIF22, KIF23, KIF24, KIF2A, KIF2C, KIF3B, KIF3C, KIFAP3, KIFBP,
KIFC2, KIT, KIZ, KL, KLC1, KLC4, KLF10, KLF11, KLF16, KLF4, KLF7, KLF9, KLHDC1, KLHDC10, KLHDC2, KLHDC3, KLHDC4, KLHDC7B, KLHDC8B, KLHDC9, KLHL11, KLHL12, KLHL13, KLHL15, KLHL17,
KLHL2, KLHL20, KLHL21, KLHL24, KLHL25, KLHL26, KLHL27, KLHL28, KLHL3, KLHL30, KLHL42, KLHL5, KLHL7, KLHL9, KLRG1, KMO, KMT2A, KMT2C, KMT2D, KMT5A, KMT5B, KMT5C, KNL1, KNSTRN, KNTC1,
KPNA1, KPNA2, KPNA3, KPNA5, KPNA6, KPNB1, KPTN, KRABD2, KRABD5, KRAS, KRCC1, KRI1, KRR1, KRT10-AS1, KRT19P2, KRT23, KRT36, KRTAP16-1, KRTCAP2, KRTCAP3, KSR1, KTI12, KXD1, KYAT1, KYAT3,
L2HGDH, L3HYPDH, L3MBTL2, L3MBTL3, L3MBTL4, LACC1, LACTB, LACTB2, LAGE3, LAIR1, LAMB2, LAMC1, LAMP1, LAMTOR2, LAMTOR5, LANCL1, LANCL2, LAPTM4A, LARP1, LARP1B, LARP4, LARP4B, LARP7, LARS1, LARS2,
LAS1L, LAT, LAT2, LATS1, LATS2, LCA5, LCA5L, LCLAT1, LCMT1, LCMT2, LCOR, LCORL, LDAF1, LDAH, LDHA, LDHD, LDLRAD3, LDLRAD4, LDLRAP1, LEKR1, LEMD3, LENG1, LENG8, LENG9, LEO1,
LEPROTL1, LETM1, LETMD1, LFNG, LGALS1, LGALS12, LGALS2, LGALS8-AS1, LGALS9C, LGR4, LHFPL1, LHFPL6, LHPP, LIAS, LIAT1, LIG1, LIG3, LIG4, LILRA1, LILRA2, LILRA3, LILRA5, LILRA6, LILRB1, LILRB3,
LILRB4, LIMA1, LIMK1, LIMS1, LIN37, LIN52, LIN7C, LIN9, LINC00102, LINC00111, LINC00114, LINC00115, LINC00173, LINC00235, LINC00239, LINC00265, LINC00273, LINC00299, LINC00309, LINC00324, LINC00339, LINC00467, LINC00471, LINC00482, LINC00525,
LINC00526, LINC00589, LINC00612, LINC00652, LINC01011, LINC01465, LINC01599, LINC01621, LINC01816, LINC02716, LINC02870, LINC02913, LINC02915, LINS1, LIPA, LIPK, LIPN, LIPT2, LITAF, LIX1L, LLPH, LMAN2L, LMBR1, LMBR1L, LMBRD1,
LMF2, LMLN, LMNA, LMNB2, LMNTD2, LMO2, LMO4, LMTK2, LNP1, LNPEP, LNPK, LOC100128361, LOC100128398, LOC100128573, LOC100129083, LOC100129361, LOC100129518, LOC100129917, LOC100130298, LOC100130451, LOC100130691, LOC100130880, LOC100130950, LOC100130987, LOC100130992,
LOC100131347, LOC100131496, LOC100131655, LOC100132077, LOC100132352, LOC100132356, LOC100132891, LOC100133091, LOC100133315, LOC100134368, LOC100134868, LOC100268168, LOC100270804, LOC100272217, LOC100287632, LOC100287944, LOC100288069, LOC100288181, LOC100288846, LOC100289230, LOC100289361, LOC100289495, LOC100289561, LOC100289656, LOC100294362,
LOC100379224, LOC100499484, LOC100499489, LOC100505549, LOC100505622, LOC100505666, LOC100505715, LOC100506023, LOC100506083, LOC100506207, LOC100506469, LOC100506472, LOC100506585, LOC100506713, LOC100506801, LOC100507053, LOC100507217, LOC100507250, LOC100507373, LOC100507462, LOC100507501, LOC100507557, LOC100507564, LOC100507577, LOC100507634,
LOC100630918, LOC100630923, LOC113230, LOC143188, LOC143666, LOC145783, LOC148413, LOC149950, LOC150776, LOC151174, LOC151475, LOC152225, LOC153684, LOC154761, LOC157273, LOC200772, LOC220729, LOC257396, LOC283335, LOC283922, LOC284009, LOC284023, LOC284865, LOC285074, LOC286059,
LOC286367, LOC339803, LOC344967, LOC388553, LOC389247, LOC389705, LOC389765, LOC391322, LOC399815, LOC400548, LOC400927, LOC400958, LOC401127, LOC439994, LOC440028, LOC440434, LOC440700, LOC441242, LOC554206, LOC554223, LOC642236, LOC642361, LOC642852, LOC643339, LOC643387,
LOC643733, LOC643770, LOC643802, LOC644656, LOC644961, LOC645434, LOC645513, LOC646626, LOC646762, LOC646999, LOC647323, LOC648987, LOC652276, LOC653653, LOC727896, LOC728024, LOC728323, LOC728613, LOC728730, LOC728743, LOC728752, LOC729080, LOC729506, LOC729609, LOC729966,
LOC730102, LOC730668, LOC81691, LOC90834, LOC93622, LOH12CR2, LONP1, LONP2, LONRF1, LONRF3, LPAR1, LPAR5, LPCAT2, LPCAT3, LPCAT4, LPIN1, LPP, LPP-AS2, LRATD2, LRBA, LRCH1, LRCH3, LRFN4, LRG1, LRIF1,
LRIG1, LRIG2, LRP1, LRP10, LRP12, LRP3, LRP8, LRPPRC, LRR1, LRRC1, LRRC14, LRRC17, LRRC23, LRRC24, LRRC25, LRRC27, LRRC28, LRRC34, LRRC37A3, LRRC40, LRRC41, LRRC42, LRRC45, LRRC46, LRRC47,
LRRC49, LRRC58, LRRC59, LRRC61, LRRC70, LRRC8A, LRRC8B, LRRCC1, LRRFIP2, LRRIQ3, LRRK1, LRSAM1, LRTOMT, LRWD1, LSG1, LSM1, LSM10, LSM11, LSM12, LSM14A, LSM14B, LSM3, LSM5, LSM7, LSP1,
LTB4R, LTB4R2, LTBR, LTN1, LTO1, LTV1, LUC7L, LUC7L2, LUC7L3, LUZP1, LY6E, LY6E-DT, LY6K, LY6S-AS1, LY75, LY75-CD302, LY9, LY96, LYPD3, LYPLA2, LYPLAL1, LYRM4, LYRM7, LYRM9, LYSET,
LYSMD1, LYSMD3, LYSMD4, LYZL2, LZIC, LZTFL1, LZTR1, LZTS2, M6PR, MACF1, MACIR, MACO1, MADD, MAF, MAF1, MAFB, MAFF, MAGED1, MAGED2, MAGEF1, MAGEH1, MAGI3, MAGOH, MAGOHB, MAGT1,
MAIP1, MAK, MAK16, MALAT1, MALT1, MAML2, MAML3, MAMLD1, MAMSTR, MAN1A1, MAN1A2, MAN1B1, MAN1C1, MAN2A2, MAN2B1, MAN2B2, MAN2C1, MANBA, MANSC1, MAOA, MAP10, MAP1LC3B, MAP1LC3B2, MAP1S, MAP2K1,
MAP2K2, MAP2K4, MAP2K5, MAP2K6, MAP2K7, MAP3K10, MAP3K11, MAP3K12, MAP3K13, MAP3K2, MAP3K20, MAP3K4, MAP3K6, MAP3K7CL, MAP3K8, MAP4, MAP4K1, MAP4K2, MAP4K3, MAP4K4, MAP4K5, MAPDA, MAPK1IP1L, MAPK3, MAPK6,
MAPK7, MAPK8IP3, MAPK9, MAPKAP1, MAPKAPK3, MAPKAPK5, MAPKAPK5-AS1, MAPKBP1, MAPRE2, MAPRE3, MARCHF2, MARCHF3, MARCHF5, MARCHF6, MARCHF8, MARCHF9, MARCKS, MARK2P9, MARK3, MARK4, MARS1, MARS2, MARVELD1, MAST2, MASTL,
MAT2A, MATCAP1, MATR3, MAU2, MAVS, MAZ, MB21D2, MBD3, MBD4, MBD5, MBD6, MBIP, MBLAC1, MBLAC2, MBNL3, MBOAT2, MBOAT4, MBOAT7, MBTD1, MBTPS1, MBTPS2, MCCC1, MCCC2, MCCD1, MCEE,
MCEMP1, MCM10, MCM2, MCM4, MCM5, MCM6, MCM7, MCMDC2, MCOLN1, MCRIP1, MCRIP2, MCRS1, MCTP2, MCTS1, MCU, MCUB, MCUR1, MDH1B, MDH2, MDM2, MDM4, MDN1, MDP1, ME1, ME2,
ME3, MEA1, MEAF6, MEAK7, MECP2, MECR, MED1, MED12, MED13, MED14, MED16, MED17, MED18, MED19, MED20, MED21, MED23, MED24, MED25, MED26, MED27, MED28, MED29, MED31, MED4,
MED6, MED7, MED8, MED9, MEF2A, MEFV, MEGF8, MEIG1, MELK, MELTF, MEMO1, MEN1, MERTK, MEST, METAP1D, METAP2, METRNL, METTL1, METTL14, METTL15, METTL16, METTL17, METTL18, METTL23, METTL25,
METTL25B, METTL26, METTL27, METTL2B, METTL3, METTL5, METTL8, MEX3B, MEX3C, MFAP1, MFAP3, MFAP3L, MFAP4, MFF, MFN1, MFN2, MFSD11, MFSD2A, MFSD6, MGA, MGAT1, MGAT2, MGAT4A, MGC12916, MGC16275,
MGC72080, MGLL, MGMT, MGP, MGRN1, MGST2, MGST3, MIA2, MIA3, MIB2, MICAL2, MICALL1, MICALL2, MICOS13, MICU1, MIEF1, MIEF2, MIEN1, MIER1, MIER2, MIER3, MIF, MIGA1, MIGA2, MIIP,
MIMS1, MIMS2, MINDY2, MINDY3, MINDY4, MINK1, MINPP1, MIOS, MIPEP, MIR103A2, MIR103B2, MIR1181, MIR1182, MIR1204, MIR1207, MIR1208, MIR1226, MIR1227, MIR1248, MIR1260B, MIR128-2, MIR1281, MIR1292, MIR1307, MIR130B,
MIR141, MIR1470, MIR148B, MIR153-1, MIR1538, MIR155, MIR155HG, MIR15B, MIR16-2, MIR17, MIR17HG, MIR181A1, MIR181A2HG, MIR181B1, MIR188, MIR18A, MIR1908, MIR1914, MIR193A, MIR197, MIR1976, MIR199A1, MIR19A, MIR19B1, MIR200C,
MIR20A, MIR21, MIR2110, MIR2116, MIR223, MIR22HG, MIR26A2, MIR301B, MIR3064, MIR30C1, MIR30E, MIR3130-1, MIR3130-2, MIR3140, MIR3143, MIR3145, MIR3150A, MIR3150B, MIR3165, MIR3178, MIR3180-5, MIR3184, MIR3188, MIR3191, MIR3198-1,
MIR3199-1, MIR3199-2, MIR320A, MIR320C1, MIR330, MIR339, MIR345, MIR3615, MIR3619, MIR3620, MIR3648-1, MIR3649, MIR3651, MIR3656, MIR365B, MIR3660, MIR3661, MIR3665, MIR3667HG, MIR3671, MIR3687-1, MIR3690, MIR3692, MIR3714, MIR374A,
MIR378D2, MIR3912, MIR3918, MIR3925, MIR3928, MIR3936, MIR3936HG, MIR3941, MIR3944, MIR3975, MIR423, MIR4257, MIR4276, MIR4278, MIR4282, MIR4290, MIR4322, MIR4426, MIR4432, MIR4434, MIR4442, MIR4443, MIR4449, MIR4453, MIR4453HG,
MIR4468, MIR4469, MIR4479, MIR4482, MIR4484, MIR4498, MIR449C, MIR4505, MIR4513, MIR4519, MIR4523, MIR4524A, MIR4529, MIR4536-1, MIR4638, MIR4639, MIR4644, MIR4646, MIR4648, MIR4651, MIR4657, MIR4659A, MIR4659B, MIR4665, MIR4673,
MIR4674, MIR4676, MIR4677, MIR4678, MIR4698, MIR4703, MIR4706, MIR4707, MIR4710, MIR4712, MIR4716, MIR4717, MIR4725, MIR4727, MIR4733, MIR4734, MIR4738, MIR4741, MIR4743, MIR4747, MIR4754, MIR4755, MIR4757, MIR4759, MIR4763,
MIR4767, MIR4769, MIR4777, MIR4779, MIR4784, MIR4795, MIR4797, MIR492, MIR5047, MIR505, MIR532, MIR545, MIR550A1, MIR550B1, MIR553, MIR556, MIR564, MIR574, MIR589, MIR601, MIR620, MIR626, MIR627, MIR628, MIR632,
MIR636, MIR638, MIR639, MIR641, MIR647, MIR650, MIR658, MIR659, MIR663A, MIR663B, MIR760, MIR761, MIR762, MIR766, MIR92A1, MIR92B, MIR933, MIR940, MIR942, MIRLET7A1, MIRLET7A3, MIRLET7B, MIRLET7I, MIS12, MIS18A,
MISO1, MISP, MITF, MIX23, MKKS, MKLN1, MKNK1, MKNK2, MKRN1, MKRN2, MKS1, MLC1, MLEC, MLF1, MLF2, MLH3, MLKL, MLLT10, MLLT3, MLST8, MLX, MLXIP, MLYCD, MMAA, MMAB,
MMACHC, MMADHC, MMD, MMGT1, MMP14, MMP17, MMP19, MMP25, MMP9, MMS19, MMUT, MNAT1, MNMIP1, MNS1, MOAP1, MOB1B, MOB4, MOCS2, MOCS3, MOGS, MOK, MON1A, MON1B, MON2, MORC2,
MORC2-AS1, MORF4L1, MORN1, MORN5, MOSMO, MOSPD1, MOSPD3, MOV10, MPC1, MPC2, MPEG1, MPG, MPHOSPH10, MPHOSPH9, MPI, MPLKIP, MPND, MPPE1, MPRIP, MPST, MPV17, MPV17L2, MRAS, MRE11, MRFAP1,
MRFAP1L1, MRGBP, MRI1, MRM1, MRM3, MRNIP, MROH6, MROH8, MRPL1, MRPL10, MRPL11, MRPL12, MRPL13, MRPL14, MRPL15, MRPL16, MRPL17, MRPL19, MRPL2, MRPL20, MRPL21, MRPL22, MRPL23, MRPL24, MRPL27
